microRNA set: GO0043539 protein serine threonine kinase activator activity
Species: Rattus norvegicus
Database: miEAA, miRWalk GO mature

microRNAs (3):
- rno-miR-320-3p
- rno-miR-206-3p
- rno-miR-1-3p
